Organism: Homo sapiens
Source: Enrichr library Rummagene signatures
Set type: gene sets mined from supplementary tables of open-access papers
Resource: https://rummagene.com/

Labelled up (162):
PIK3C2B, MATN4, FMO1, RGS11, CDH20, NEMP1, SYN3, CTNNAL1, INPP5K, FBN2, H1-2, TRIP13, CBFA2T3, CELF3, TTLL4, MCF2L, TPT1, FBXO5, TARBP2, PIPOX, KIRREL1, FOLR1, MEIS1, POU3F1, TMEM51,
PLK1, DLX5, NOS1, GAN, SEMA3F, MKI67, SLC7A11, CD99, NES, CDC14A, DPYSL3, NBEAL2, HJURP, TOP2A, CCND2, TNFAIP8, TPT1P8, ATP11B, NEIL3, DIAPH3, RAB26, FST, MCM5, ABCA1, SCRT1,
NDST3, MYH8, TYMS, SCRIB, BIRC5, CDC6, HMGB2, NPEPL1, PBX3, COL15A1, PLCH2, IGF2BP3, MYCN, MCM7, DMPK, CASP2, CLIC4, CNTN2, CSF2RA, GRIK1, TLE2, EFNB1, UTY, KIF23, NIN,
KIF14, MRPS33, CLSPN, OXTR, LHX6, IL3RA, GAS2L1, ANTXR1, CENPT, L3MBTL1, CENPF, P3H3, NCAPH, TMSB10, SLC19A2, MYT1, XYLT1, KDM5D, RPL7A, HRK, RAD51AP1, POU3F4, SYDE1, CDON, PDLIM7,
FABP7, COL19A1, CDC20, THBS3, NEK3, CUX2, PCGF2, EDA2R, SLC9A5, EPHA3, GPT, YPEL1, MEIS2, TTPA, MBIP, PPFIBP2, MRGBP, SPAG4, PXDN, ITSN1, SPC24, CSRP2, XRCC2, DEPTOR, GTSE1,
APC, CHST3, PDGFRA, IGFBP2, ERCC6L, FN1, PDE9A, WDR62, LPAR4, DBF4, MSI1, LUZP2, RAPGEF3, ALMS1, GMIP, SYTL2, HGF, CHAF1B, DLX2, OTOF, DDX3Y, KIF1B, MYBL2, HTR6, JAG2,
MDFIC, PHTF2, SLC4A2, HBEGF, ARPC1B, DTL, BUB1, EXO1, SH3BP2, EGFR, FAM13B, PIDD1

Gene set: PMC7075969-42003 2020 833 MOESM10 ESM.xlsx-Up-regulated Signature Probes-Unnamed 1
Study: PMC7075969
